Organism: Homo sapiens
Source: Human Phenotype Ontology gene annotations

Genes with this phenotype in their diseases (131):
- CFAP45 (cilia and flagella associated protein 45): visceral heterotaxy 11 (OMIM:619608, 3/3)
- TMEM237 (transmembrane protein 237): Isolated Joubert syndrome (ORPHA:475, occasional); Meckel syndrome (ORPHA:564, occasional)
- WT1 (WT1 transcription factor): Meacham syndrome (ORPHA:3097, occasional)
- SPAG1 (sperm associated antigen 1): Primary ciliary dyskinesia (ORPHA:244, occasional); primary ciliary dyskinesia 28 (OMIM:615505, 9/14)
- TBC1D32 (TBC1 domain family member 32): Alsahan-Harris syndrome (OMIM:621307, 1/1)
- DNAH7 (dynein axonemal heavy chain 7): Primary ciliary dyskinesia (ORPHA:244, occasional)
- RSPH1 (radial spoke head component 1): Primary ciliary dyskinesia (ORPHA:244, occasional)
- DNAH9 (dynein axonemal heavy chain 9): ciliary dyskinesia, primary, 40 (OMIM:618300, 7/9); Primary ciliary dyskinesia (ORPHA:244, occasional)
- ODAD1 (outer dynein arm docking complex subunit 1): Primary ciliary dyskinesia (ORPHA:244, occasional); primary ciliary dyskinesia 20 (OMIM:615067, 5/16)
- DNAL1 (dynein axonemal light chain 1): Primary ciliary dyskinesia (ORPHA:244, occasional); primary ciliary dyskinesia 16 (OMIM:614017, 3/3)
- ARL3 (ARF like GTPase 3): Isolated Joubert syndrome (ORPHA:475, occasional)
- CCDC40 (coiled-coil domain 40 molecular ruler complex subunit): Primary ciliary dyskinesia (ORPHA:244, occasional); primary ciliary dyskinesia 15 (OMIM:613808, 11/16)
- TMEM107 (transmembrane protein 107): Meckel syndrome (ORPHA:564, occasional)
- TMEM216 (transmembrane protein 216): Meckel syndrome (ORPHA:564, occasional)
- EVC2 (EvC ciliary complex subunit 2): Ellis-Van Creveld syndrome (ORPHA:289, frequent)
- DNAH11 (dynein axonemal heavy chain 11): primary ciliary dyskinesia 7 (OMIM:611884, 2/7); Primary ciliary dyskinesia (ORPHA:244, occasional)
- DRC1 (dynein regulatory complex subunit 1): Primary ciliary dyskinesia (ORPHA:244, occasional)
- BRWD1 (bromodomain and WD repeat domain containing 1): ciliary dyskinesia, primary, 51 (OMIM:620438, 1/3); Primary ciliary dyskinesia (ORPHA:244, occasional)
- RSPH9 (radial spoke head component 9): Primary ciliary dyskinesia (ORPHA:244, occasional)
- ARMC9 (armadillo repeat containing 9): Isolated Joubert syndrome (ORPHA:475, occasional)
- DNAAF11 (dynein axonemal assembly factor 11): Primary ciliary dyskinesia (ORPHA:244, occasional); primary ciliary dyskinesia 19 (OMIM:614935, 2/6)
- CCDC39 (coiled-coil domain 39 molecular ruler complex subunit): Primary ciliary dyskinesia (ORPHA:244, occasional); primary ciliary dyskinesia 14 (OMIM:613807, 10/19)
- NECTIN1 (nectin cell adhesion molecule 1): Isolated cleft lip (ORPHA:199302, very rare)
- TOGARAM1 (TOG array regulator of axonemal microtubules 1): Isolated Joubert syndrome (ORPHA:475, occasional)
- ZNF423 (zinc finger protein 423): nephronophthisis 14 (OMIM:614844, occasional)
- OFD1 (OFD1 centriole and centriolar satellite protein): Isolated Joubert syndrome (ORPHA:475, occasional); Primary ciliary dyskinesia (ORPHA:244, occasional)
- TTC8 (tetratricopeptide repeat domain 8): Bardet-Biedl syndrome 8 (OMIM:615985, 1/8)
- PRKACB (protein kinase cAMP-activated catalytic subunit beta): Ellis-Van Creveld syndrome (ORPHA:289, frequent)
- PDE6D (phosphodiesterase 6D): Isolated Joubert syndrome (ORPHA:475, occasional)
- INPP5E (inositol polyphosphate-5-phosphatase E): Isolated Joubert syndrome (ORPHA:475, occasional)
- IFT74 (intraflagellar transport 74): Isolated Joubert syndrome (ORPHA:475, occasional)
- ANKS6 (ankyrin repeat and sterile alpha motif domain containing 6): nephronophthisis 16 (OMIM:615382, 1/7)
- ARL13B (ARF like GTPase 13B): Isolated Joubert syndrome (ORPHA:475, occasional)
- RPGRIP1L (RPGRIP1 like): Meckel syndrome (ORPHA:564, occasional)
- GLI1 (GLI family zinc finger 1): Ellis-Van Creveld syndrome (ORPHA:289, frequent)
- CFAP52 (cilia and flagella associated protein 52): visceral heterotaxy 10 (OMIM:619607, 4/4)
- CEP41 (centrosomal protein 41): Isolated Joubert syndrome (ORPHA:475, occasional)
- KIAA0753 (KIAA0753): Isolated Joubert syndrome (ORPHA:475, occasional)
- TP63 (tumor protein p63): Isolated cleft lip (ORPHA:199302, very rare)
- CLXN (calaxin): ciliary dyskinesia, primary, 53 (OMIM:620642, 1/3); Primary ciliary dyskinesia (ORPHA:244, occasional)
- MEGF8 (multiple EGF like domains 8): MEGF8-related Carpenter syndrome (OMIM:614976, 1/5)
- DNAAF2 (dynein axonemal assembly factor 2): Primary ciliary dyskinesia (ORPHA:244, occasional); primary ciliary dyskinesia 10 (OMIM:612518, 2/3)
- PIEZO2 (piezo type mechanosensitive ion channel component 2): Marden-Walker syndrome (ORPHA:2461, occasional)
- MSX1 (msh homeobox 1): Isolated cleft lip (ORPHA:199302, very rare)
- CSPP1 (centrosome and spindle pole associated protein 1): Isolated Joubert syndrome (ORPHA:475, occasional); Meckel syndrome (ORPHA:564, occasional)
- TAF11 (TATA-box binding protein associated factor 11): Isolated cleft lip (ORPHA:199302, very rare)
- NME5 (NME/NM23 family member 5): Primary ciliary dyskinesia (ORPHA:244, occasional)
- DNAH5 (dynein axonemal heavy chain 5): primary ciliary dyskinesia 3 (OMIM:608644, 3/6); Primary ciliary dyskinesia (ORPHA:244, occasional)
- TMEM218 (transmembrane protein 218): Isolated Joubert syndrome (ORPHA:475, occasional)
- RSPH4A (radial spoke head component 4A): Primary ciliary dyskinesia (ORPHA:244, occasional)
- TCTN1 (tectonic family member 1): Isolated Joubert syndrome (ORPHA:475, occasional); Meckel syndrome (ORPHA:564, occasional)
- B9D2 (B9 domain containing 2): Isolated Joubert syndrome (ORPHA:475, occasional); Meckel syndrome (ORPHA:564, occasional)
- MNS1 (meiosis specific nuclear structural 1): heterotaxy, visceral, 9, autosomal, with male infertility (OMIM:618948, 7/11)
- DNAAF19 (dynein axonemal assembly factor 19): primary ciliary dyskinesia 17 (OMIM:614679, 4/11); Primary ciliary dyskinesia (ORPHA:244, occasional)
- HYLS1 (HYLS1 centriolar and ciliogenesis associated): Isolated Joubert syndrome (ORPHA:475, occasional)
- CFAP300 (cilia and flagella associated protein 300): ciliary dyskinesia, primary, 38 (OMIM:618063, 2/3); Primary ciliary dyskinesia (ORPHA:244, occasional)
- MMP21 (matrix metallopeptidase 21): heterotaxy, visceral, 7, autosomal (OMIM:616749)
- EVC (EvC ciliary complex subunit 1): Ellis-Van Creveld syndrome (ORPHA:289, frequent)
- HES7 (hes family bHLH transcription factor 7): spondylocostal dysostosis 4, autosomal recessive (OMIM:613686)
- RSPH3 (radial spoke head 3): Primary ciliary dyskinesia (ORPHA:244, occasional)
- LRRC56 (leucine rich repeat containing 56): Primary ciliary dyskinesia (ORPHA:244, occasional)
- CEP290 (centrosomal protein 290): Meckel syndrome (ORPHA:564, occasional)
- PRRX1 (paired related homeobox 1): Agnathia-holoprosencephaly-situs inversus syndrome (ORPHA:990, very frequent)
- DNAAF5 (dynein axonemal assembly factor 5): primary ciliary dyskinesia 18 (OMIM:614874, 4/9); Primary ciliary dyskinesia (ORPHA:244, occasional)
- FOXJ1 (forkhead box J1): Primary ciliary dyskinesia (ORPHA:244, occasional)
- GDF1 (growth differentiation factor 1): right atrial isomerism (OMIM:208530, 2/5)
- OTX2 (orthodenticle homeobox 2): Agnathia-holoprosencephaly-situs inversus syndrome (ORPHA:990, very frequent)
- INVS (inversin): nephronophthisis 2 (OMIM:602088, 1/7)
- DNAH1 (dynein axonemal heavy chain 1): ciliary dyskinesia, primary, 37 (OMIM:617577, 1/1); Primary ciliary dyskinesia (ORPHA:244, occasional)
- DNAI2 (dynein axonemal intermediate chain 2): primary ciliary dyskinesia 9 (OMIM:612444, 7/12); Primary ciliary dyskinesia (ORPHA:244, occasional)
- CIROZ (ciliated left-right organizer protein containing ZP-N domains): visceral heterotaxy 14 (OMIM:621080, 4/5)
- DNAAF1 (dynein axonemal assembly factor 1): primary ciliary dyskinesia 13 (OMIM:613193, 5/8); Primary ciliary dyskinesia (ORPHA:244, occasional)
- TMEM231 (transmembrane protein 231): Meckel syndrome (ORPHA:564, occasional)
- ODAD4 (outer dynein arm docking complex subunit 4): primary ciliary dyskinesia 35 (OMIM:617092, 1/3); Primary ciliary dyskinesia (ORPHA:244, occasional)
- LZTFL1 (leucine zipper transcription factor like 1): Bardet-Biedl syndrome 17 (OMIM:615994, 2/2)
- CPLANE1 (ciliogenesis and planar polarity effector complex subunit 1): Isolated Joubert syndrome (ORPHA:475, occasional)
- TCTN2 (tectonic family member 2): Isolated Joubert syndrome (ORPHA:475, occasional); Meckel syndrome (ORPHA:564, occasional)
- STK36 (serine/threonine kinase 36): Primary ciliary dyskinesia (ORPHA:244, occasional)
- CFAP221 (cilia and flagella associated protein 221): Primary ciliary dyskinesia (ORPHA:244, occasional)
- HYDIN (HYDIN axonemal central pair apparatus protein): Primary ciliary dyskinesia (ORPHA:244, occasional)
- KIAA0586 (KIAA0586): Isolated Joubert syndrome (ORPHA:475, occasional)
- ODAD2 (outer dynein arm docking complex subunit 2): primary ciliary dyskinesia 23 (OMIM:615451, 8/12); Primary ciliary dyskinesia (ORPHA:244, occasional)
- SUFU (SUFU negative regulator of hedgehog signaling): Isolated Joubert syndrome (ORPHA:475, occasional)
- GAS2L2 (growth arrest specific 2 like 2): Primary ciliary dyskinesia (ORPHA:244, occasional)
- PQBP1 (polyglutamine binding protein 1): Renpenning syndrome (OMIM:309500, 1/49)
- DNAAF4 (dynein axonemal assembly factor 4): primary ciliary dyskinesia 25 (OMIM:615482, 3/12); Primary ciliary dyskinesia (ORPHA:244, occasional)
- NEK10 (NIMA related kinase 10): Primary ciliary dyskinesia (ORPHA:244, occasional)
- DYNC2LI1 (dynein cytoplasmic 2 light intermediate chain 1): Ellis-Van Creveld syndrome (ORPHA:289, frequent)
- DNAAF3 (dynein axonemal assembly factor 3): Primary ciliary dyskinesia (ORPHA:244, occasional); primary ciliary dyskinesia 2 (OMIM:606763)
- CC2D2A (coiled-coil and C2 domain containing 2A): Meckel syndrome (ORPHA:564, occasional)
- TXNDC15 (thioredoxin domain containing 15): Meckel syndrome (ORPHA:564, occasional)
- RPGRIP1 (RPGR interacting protein 1): Meckel syndrome (ORPHA:564, occasional)
- DNAJB13 (DnaJ heat shock protein family (Hsp40) member B13): Primary ciliary dyskinesia (ORPHA:244, occasional)
- ODAD3 (outer dynein arm docking complex subunit 3): Primary ciliary dyskinesia (ORPHA:244, occasional); primary ciliary dyskinesia 30 (OMIM:616037, 3/5)
- TMEM67 (transmembrane protein 67): Isolated Joubert syndrome (ORPHA:475, occasional); Meckel syndrome (ORPHA:564, occasional)
- DRC2 (dynein regulatory complex subunit 2): Primary ciliary dyskinesia (ORPHA:244, occasional)
- UBR1 (ubiquitin protein ligase E3 component n-recognin 1): Johanson-Blizzard syndrome (OMIM:243800)
- SLC19A2 (solute carrier family 19 member 2): thiamine-responsive megaloblastic anemia syndrome (OMIM:249270, occasional)
- RPGR (retinitis pigmentosa GTPase regulator): Primary ciliary dyskinesia (ORPHA:244, occasional)
- TCTN3 (tectonic family member 3): Isolated Joubert syndrome (ORPHA:475, occasional); Meckel syndrome (ORPHA:564, occasional)
- CFAP298 (cilia and flagella associated protein 298): Primary ciliary dyskinesia (ORPHA:244, occasional); primary ciliary dyskinesia 26 (OMIM:615500, 3/4)
- IFT56 (intraflagellar transport 56): biliary, renal, neurologic, and skeletal syndrome (OMIM:619534, 1/6)
- CFC1 (cryptic, EGF-CFC family member 1): heterotaxy, visceral, 2, autosomal (OMIM:605376)
- CEP120 (centrosomal protein 120): Isolated Joubert syndrome (ORPHA:475, occasional)
- MKS1 (MKS transition zone complex subunit 1): Isolated Joubert syndrome (ORPHA:475, occasional); Meckel syndrome (ORPHA:564, occasional)
- CFAP74 (cilia and flagella associated protein 74): Primary ciliary dyskinesia (ORPHA:244, occasional)
- SLC38A3 (solute carrier family 38 member 3): developmental and epileptic encephalopathy 102 (OMIM:619881, 1/10)
- KATNIP (katanin interacting protein): Isolated Joubert syndrome (ORPHA:475, occasional)
- PRKACA (protein kinase cAMP-activated catalytic subunit alpha): Ellis-Van Creveld syndrome (ORPHA:289, frequent)
- DNAI1 (dynein axonemal intermediate chain 1): primary ciliary dyskinesia 1 (OMIM:244400); Primary ciliary dyskinesia (ORPHA:244, occasional)
- CIROP (ciliated left-right organizer metallopeptidase): visceral heterotaxy 12 (OMIM:619702, 8/21)
- NME8 (NME/NM23 family member 8): Primary ciliary dyskinesia (ORPHA:244, occasional)
- SPEF2 (sperm flagellar and cilia associated 2): Primary ciliary dyskinesia (ORPHA:244, occasional)
- TTC12 (tetratricopeptide repeat domain 12): Primary ciliary dyskinesia (ORPHA:244, occasional)
- IRF6 (interferon regulatory factor 6): Isolated cleft lip (ORPHA:199302, very rare)
- ZMYND10 (zinc finger MYND-type containing 10): primary ciliary dyskinesia 22 (OMIM:615444, 3/10); Primary ciliary dyskinesia (ORPHA:244, occasional)
- GON4L (gon-4 like): Li-Takada-Miyake syndrome (OMIM:621212, 2/3)
- CEP104 (centrosomal protein 104): Isolated Joubert syndrome (ORPHA:475, occasional)
- CCNO (cyclin O): Primary ciliary dyskinesia (ORPHA:244, occasional)
- CBY1 (chibby 1, beta catenin antagonist): Isolated Joubert syndrome (ORPHA:475, occasional)
- DNAAF6 (dynein axonemal assembly factor 6): ciliary dyskinesia, primary, 36, X-linked (OMIM:300991, 2/4); Primary ciliary dyskinesia (ORPHA:244, occasional)
- DRC4 (dynein regulatory complex subunit 4): Primary ciliary dyskinesia (ORPHA:244, occasional)
- PIBF1 (progesterone immunomodulatory binding factor 1): Isolated Joubert syndrome (ORPHA:475, occasional)
- CFAP53 (cilia and flagella associated protein 53): heterotaxy, visceral, 6, autosomal (OMIM:614779, 1/2)
- ARL2BP (ARF like GTPase 2 binding protein): retinitis pigmentosa with or without situs inversus (OMIM:615434, 2/4)
- AHI1 (Abelson helper integration site 1): Isolated Joubert syndrome (ORPHA:475, occasional)
- MCIDAS (multiciliate differentiation and DNA synthesis associated cell cycle protein): Primary ciliary dyskinesia (ORPHA:244, occasional)
- DAW1 (dynein assembly factor with WD repeats 1): Primary ciliary dyskinesia (ORPHA:244, occasional); ciliary dyskinesia, primary, 52 (OMIM:620570, 2/5)
- NEK8 (NIMA related kinase 8): renal-hepatic-pancreatic dysplasia 2 (OMIM:615415, 1/3)
- NPHP3 (nephrocystin 3): Renal-Hepatic-Pancreatic Dysplasia 1 (OMIM:208540, 1/3); Meckel syndrome 7 (OMIM:267010, 1/7)
- B9D1 (B9 domain containing 1): Isolated Joubert syndrome (ORPHA:475, occasional); Meckel syndrome (ORPHA:564, occasional)

Genes in whose patients this phenotype was looked for and not seen (12):
- RSPH1 : primary ciliary dyskinesia 24 (OMIM:615481, 0/12)
- RSPH3 : primary ciliary dyskinesia 32 (OMIM:616481, 0/5)
- PKD2 (polycystin 2, transient receptor potential cation channel): polycystic kidney disease 2 (OMIM:613095, 0/1)
- HYDIN : primary ciliary dyskinesia 5 (OMIM:608647, 0/10)
- NME5 : ciliary dyskinesia, primary, 48, without situs inversus (OMIM:620032, 0/1)
- CFAP74 : ciliary dyskinesia, primary, 49, without situs inversus (OMIM:620197, 0/3)
- RSPH9 : primary ciliary dyskinesia 12 (OMIM:612650, 0/12)
- PRRX1 : agnathia-otocephaly complex (OMIM:202650, 0/1)
- RTTN (rotatin): microcephalic primordial dwarfism due to RTTN deficiency (OMIM:614833, 0/2)
- DRC2 : primary ciliary dyskinesia 27 (OMIM:615504, 0/3)
- CCNO : primary ciliary dyskinesia 29 (OMIM:615872, 0/15)
- DNAL4 (dynein axonemal light chain 4): mirror movements 3 (OMIM:616059, 0/3)

Phenotype: Situs inversus totalis
A left-right reversal (or mirror reflection) of the anatomical location of the major thoracic and abdominal organs.
Identifier: HP:0001696
Synonyms: All organs on wrong side of body; situs oppositus; situs transversus
Parent terms: is a Dextrocardia; is a Abnormal spatial orientation of the cardiac segments
